# decreased spindle pole body-led chromosome movement during mitotic interphase

Organism: Schizosaccharomyces pombe
Source: PomBase single-locus phenotype annotations

A cellular process phenotype observed in the vegetative growth phase of the life cycle in which the mitotic spindle pole body (SPB) moves rapidly back and forth to a lower extent and over a smaller area than normal, causing decreased chromosome movement. Normally, SPB oscillation occurs during mitotic interphase (as well as prophase) but is restricted to a small space.

Genes whose perturbation gives this phenotype (3):
- atb2 (tubulin alpha 2): atb2-983 (amino_acid_mutation, Not assayed or wild type, microscopy) PMID:16394105
- tip1 (CLIP170 family protein Tip1): tip1delta (deletion, microscopy) PMID:18495844
- mto1 (gamma tubulin complex linker Mto1): mto1-9A1 (amino_acid_mutation, Not assayed or wild type, microscopy) PMID:19001497; mto1-9A2 (amino_acid_mutation, Not assayed or wild type, microscopy) PMID:19001497; mto1delta (deletion, microscopy) PMID:19001497; 1 more

Identifier: FYPO:0005691
Synonyms: decreased mitotic SPB oscillation during mitotic interphase; decreased mitotic spindle pole body movement during mitotic interphase; decreased mitotic spindle pole body oscillation during mitotic interphase; decreased spindle pole body-led chromosome movement during mitotic interphase during vegetative growth; reduced mitotic spindle pole body oscillation during mitotic interphase
Parent terms: is a abnormal spindle pole body-led chromosome movement during mitotic interphase; is a decreased microtubule-based movement during vegetative growth
